Organism: Mus musculus
Source: miEAA, GO Annotations indirect mature

microRNAs (35):
mmu-miR-105 mmu-miR-10a-5p mmu-miR-10b-5p mmu-miR-1199-5p mmu-miR-124-3p mmu-miR-1264-3p mmu-miR-129-1-3p mmu-miR-129-2-3p mmu-miR-15a-5p mmu-miR-1896 mmu-miR-1898 mmu-miR-290a-5p mmu-miR-291b-3p mmu-miR-292a-5p mmu-miR-298-5p mmu-miR-3064-5p mmu-miR-3085-3p mmu-miR-3087-3p mmu-miR-335-3p mmu-miR-339-5p mmu-miR-342-3p mmu-miR-3470b mmu-miR-363-5p mmu-miR-377-3p mmu-miR-3971
mmu-miR-421-3p mmu-miR-431-5p mmu-miR-505-3p mmu-miR-669e-5p mmu-miR-694 mmu-miR-703 mmu-miR-706 mmu-miR-709 mmu-miR-764-5p mmu-miR-876-5p

microRNA set: cobalamin metabolic process (GO:0009235)
